# PMC9174260-41467 2022 30960 MOESM6 ESM.xlsx-S4-RAS1 Unique GATA2-CELSR2 GATA2

Organism: Homo sapiens
Source: Enrichr library Rummagene transcription factors
Set type: gene sets mined from supplementary tables of open-access papers
Resource: https://rummagene.com/

Genes (276):
KCNK15, TAP2, GPT, MOSPD2, IQGAP2, ACBD7, AKR1A1, HMMR, PTDSS1, SGPL1, TPX2, SDC1, SPCS1, GSTA1, EME2, CDAN1, SBK1, BCAM, GSTA5, PEX13, EGF, KIF11, GSDME, RBM15B, P4HTM,
QPCTL, SCD, PPP2R5B, XRN1, CORO1A, AMOTL1, MAPRE2, DLGAP5, MTMR1, F2R, MATN2, CDCA8, LEF1, OSR2, SYS1, ADA, STIM1, IL17RB, KLHL7, RAPH1, TCFL5, FZD2, POLE4, TMEM205, GAL,
GMPR, SKA1, KCNJ3, ZBTB26, KNTC1, TCIRG1, SKP2, ZNF467, NHSL1, RRP12, PCDHB7, DISC1, GPC2, CIB1, SETDB2, ITGA2, SREBF1, PCDH1, ASPM, PODXL, NETO2, CDC25B, WWC2, GGCT, KIF3C,
PKIA, TUBG2, PLCB2, PKMYT1, LAD1, SCARB1, FZD4, CCDC159, RAD54B, AP1M1, DCXR, GREB1, LMNB1, FN1, NDRG3, CMTM1, CDC37L1, ADAM9, FBLIM1, RALA, NHEJ1, TMEM64, EBI3, HSPB1, PRICKLE1,
TLE1, NOS3, MB, CTSH, TANC1, EAF1, KRTCAP3, NRARP, AKIRIN2, DISP1, SNX29P2, ZKSCAN5, SNX29, THEM5, HELZ2, RAB36, PRNP, EPHX1, ZYX, GSTA3, TXNIP, BTD, GDI1, PDE3B, SCN1B,
MS4A8, SH3BP4, ERLIN2, GOLPH3L, SRSF5, TRPS1, RLN2, DDX54, USF2, NRP1, CCDC78, TRIP13, CREBL2, WASF1, BTG2, OLFM2, HMOX1, MAP4K4, VEGFB, PHC2, ALG3, STXBP5L, GSTA2, CTBS, MCM4,
NRBP1, COA7, SNX10, NCKAP5, ANTXR1, CNBD1, ALKBH6, CCNB2, HNF4A, LHPP, SPON2, TM9SF3, MBNL1, PRAF2, ETFA, MYL12A, FBXL7, PGP, SOCS7, WNT7B, INPP4B, STOX1, GSTT2B, GPR37L1, RDH10,
WDR62, RNF167, DTL, POC1A, DDRGK1, PRKCE, CBX2, TAF4B, CADM2, EFNA3, MESD, ECT2, SHCBP1, SPATA18, VPS36, PDGFRL, RLN1, ESRRG, RRAGB, SUSD4, DVL2, MYBL1, CD24, GABPB1, LRRK1,
MALSU1, LIFR, GCNT2, ROBO1, CALU, SGCB, RORA, GEMIN5, SMC2, OSGEPL1, ZNF184, SLFN5, AKNA, LRRC31, SERPINE2, MRPL17, FBXO9, GNAQ, PMEPA1, RNFT2, UBE2M, DDIT4L, NSD2, SAR1B, KITLG,
IDH3G, NUDT1, AURKA, NCOA5, UBN2, PSAT1, PDLIM5, TUBA4A, TNFRSF12A, MYL12B, TGM3, ZC3H3, TOP3A, LSS, HINT2, DNAJC22, NAV1, CDKN3, RARB, TRANK1, MYCBP2, UNC5C, DCDC2B, ATF3, GSTT2,
CASTOR1, LRP1, ERCC6L, ENTPD8, CLN5, ROGDI, FSCN1, CNGA1, WWTR1, SSRP1, TIMM17B, GPX8, HASPIN, NUSAP1, NDUFA10, TLE5, CENPU, VASH2, HEATR6, LACTB2, ANGPT2, ARAP2, USP47, PLCXD2, AP1S2,
LFNG

Study: PMC9174260
